Gene set: rheumatic fever
Species: Homo sapiens
Database: Harmonizome dataset DISEASES Text-mining Gene-Disease Association Evidence Scores
Set type: disease
Association: gene-disease associations from automated text-mining of biomedical literature
Measurement: association by text-mining

Genes (97):
- POMC (proopiomelanocortin)
- EGR3 (early growth response 3)
- AKAP17A (A-kinase anchoring protein 17A)
- CRP (C-reactive protein)
- SKA2 (spindle and kinetochore associated complex subunit 2)
- MNT (MAX network transcriptional repressor)
- ZKSCAN5 (zinc finger with KRAB and SCAN domains 5)
- SKA1 (spindle and kinetochore associated complex subunit 1)
- OR13C4 (olfactory receptor family 13 subfamily C member 4)
- CFD (complement factor D)
- CDKN2A (cyclin dependent kinase inhibitor 2A)
- SKA3 (spindle and kinetochore associated complex subunit 3)
- SPEG (striated muscle enriched protein kinase)
- MRAP (melanocortin 2 receptor accessory protein)
- TPM1 (tropomyosin 1)
- PHB2 (prohibitin 2)
- SLC25A18 (solute carrier family 25 member 18)
- C5AR1 (complement C5a receptor 1)
- CD79A (CD79a molecule)
- ARF1 (ARF GTPase 1)
- HLA-A (major histocompatibility complex, class I, A)
- LEO1 (LEO1 component of Paf1/RNA polymerase II complex)
- CD4 (CD4 molecule)
- NASP (nuclear autoantigenic sperm protein)
- SON (SON DNA and RNA binding protein)
- HP (haptoglobin)
- HPR (haptoglobin-related protein)
- MBL2 (mannose binding lectin 2)
- MEFV (MEFV innate immunity regulator, pyrin)
- MASP2 (MBL associated serine protease 2)
- CCL1 (C-C motif chemokine ligand 1)
- MID2 (midline 2)
- MPLKIP (M-phase specific PLK1 interacting protein)
- DPF2 (double PHD fingers 2)
- TNNI3 (troponin I3, cardiac type)
- FCN1 (ficolin 1)
- SUCLG2 (succinate-CoA ligase GDP-forming subunit beta)
- CDR2 (cerebellar degeneration related protein 2)
- SIK1 (salt inducible kinase 1)
- HLA-C (major histocompatibility complex, class I, C)
- CNMD (chondromodulin)
- FBXO42 (F-box protein 42)
- RNF34 (ring finger protein 34)
- HLA-DQA1 (major histocompatibility complex, class II, DQ alpha 1)
- FCN3 (ficolin 3)
- AFM (afamin)
- HLA-DRB4 (major histocompatibility complex, class II, DR beta 4)
- TNNT2 (troponin T2, cardiac type)
- FCN2 (ficolin 2)
- MASP1 (MBL associated serine protease 1)
- TES (testin LIM domain protein)
- CFP (complement factor properdin)
- LGALS8 (galectin 8)
- IL7 (interleukin 7)
- HLA-DRB1 (major histocompatibility complex, class II, DR beta 1)
- ALB (albumin)
- CD19 (CD19 molecule)
- GC (GC vitamin D binding protein)
- CXCL3 (C-X-C motif chemokine ligand 3)
- TNF (tumor necrosis factor)
- HLA-DRB5 (major histocompatibility complex, class II, DR beta 5)
- APOH (apolipoprotein H)
- GPR162 (G protein-coupled receptor 162)
- PDIA3 (protein disulfide isomerase family A member 3)
- IL1A (interleukin 1 alpha)
- CD46 (CD46 molecule)
- DUT (deoxyuridine triphosphatase)
- RHAG (Rh associated glycoprotein)
- GRB2 (growth factor receptor bound protein 2)
- GAPDH (glyceraldehyde-3-phosphate dehydrogenase)
- MAP9 (microtubule associated protein 9)
- DYNLT1 (dynein light chain Tctex-type 1)
- C5 (complement C5)
- HYLS1 (HYLS1 centriolar and ciliogenesis associated)
- DROSHA (drosha ribonuclease III)
- IL2 (interleukin 2)
- HLA-DQB3 (major histocompatibility complex, class II, DQ beta 3)
- HPN (hepsin)
- NDUFAB1 (NADH:ubiquinone oxidoreductase subunit AB1)
- SETD2 (SET domain containing 2, histone lysine methyltransferase)
- LYZ (lysozyme)
- IMMT (inner membrane mitochondrial protein)
- GNB1 (G protein subunit beta 1)
- TLR2 (toll like receptor 2)
- ADM (adrenomedullin)
- SETD1A (SET domain containing 1A, histone lysine methyltransferase)
- MVK (mevalonate kinase)
- ICAM1 (intercellular adhesion molecule 1)
- IRAK1 (interleukin 1 receptor associated kinase 1)
- CD8B (CD8 subunit beta)
- SARS1 (seryl-tRNA synthetase 1)
- IL2RA (interleukin 2 receptor subunit alpha)
- CXCL9 (C-X-C motif chemokine ligand 9)
- ALPP (alkaline phosphatase, placental)
- WARS1 (tryptophanyl-tRNA synthetase 1)
- PLG (plasminogen)
- CYP21A2 (cytochrome P450 family 21 subfamily A member 2)
